Curated Gene Ontology annotations of one organism
Evidence codes: ISS sequence or structural similarity

cytoplasm (cellular component, GO:0005737)
- pfkA (Probable ATP-dependent 6-phosphofructokinase): located in, ISS

6-phosphofructokinase activity (molecular function, GO:0003872)
- pfkA: enables, ISS

CTP synthase activity (molecular function, GO:0003883)
- pyrG (Putative CTP synthase): enables, ISS

bis(5'-nucleosyl)-tetraphosphatase (symmetrical) activity (molecular function, GO:0008803)
- nadD (Probable nicotinate-nucleotide adenylyltransferase/Ap4A hydrolase): enables, ISS

glutaminase activity (molecular function, GO:0004359)
- pyrG: enables, ISS

glycine-tRNA ligase activity (molecular function, GO:0004820)
- glyQS (Glycine--tRNA ligase): enables, ISS

nicotinate-nucleotide adenylyltransferase activity (molecular function, GO:0004515)
- nadD: enables, ISS

protein dimerization activity (molecular function, GO:0046983)
- glyQS: enables, ISS

Organism: Ureaplasma parvum serovar 3 str. ATCC 700970
